Compound: istradefylline
Species: Homo sapiens
Database: DrugCentral

Targets (5):
- ADORA1 (adenosine A1 receptor): pKi 6.08; gpcr
- ADORA2A (adenosine A2a receptor): antagonist; mechanism of action; pKi 8.66; gpcr
- ADORA2B (adenosine A2b receptor): pKi 5.75; gpcr
- ADORA3 (adenosine A3 receptor): pKi 5.35; gpcr
- MAOB (monoamine oxidase B): pKi 7.57; enzyme
